Organism: Danio rerio
Source: FishEnrichr library GO Biological Process GeneRIF Predicted zscore
Set type: genes predicted for the term from their co-expression with genes already linked to it

Genes (65):
- stab2 (stabilin 2)
- socs3a (suppressor of cytokine signaling 3a)
- erg (ETS transcription factor ERG)
- klf6a (KLF transcription factor 6a)
- csrp1a (cysteine and glycine rich protein 1a)
- aqp1a.1 (aquaporin 1 (Colton blood group) a, tandem duplicate 1)
- flt1 (fms related receptor tyrosine kinase 1)
- rac2 (Rac family small GTPase 2)
- esama (endothelial cell adhesion molecule a)
- mical2b (microtubule associated monooxygenase, calponin and LIM domain containing 2b)
- egfl7 (EGF like domain multiple 7)
- pdlim5a (PDZ and LIM domain 5a)
- kdm6bb (lysine demethylase 6B b)
- srgap2 (SLIT-ROBO Rho GTPase activating protein 2)
- myb (MYB proto-oncogene, transcription factor)
- tmem88a (transmembrane protein 88 a)
- spi1b (Spi-1 proto-oncogene b)
- ahr2 (aryl hydrocarbon receptor 2)
- robo4 (roundabout, axon guidance receptor, homolog 4 (Drosophila))
- il4 (interleukin 4)
- med12 (mediator complex subunit 12)
- gadd45ab (growth arrest and DNA damage inducible alpha b)
- dll4 (delta like canonical Notch ligand 4)
- cdh5 (cadherin 5)
- ifng1r (interferon gamma related)
- mmp25b (matrix metallopeptidase 25b)
- lyn (LYN proto-oncogene, Src family tyrosine kinase)
- hlx1 (H2.0 like homeo box 1)
- cebpa (CCAAT enhancer binding protein alpha)
- tmsb4x (thymosin beta 4 X-linked)
- irf3 (interferon regulatory factor 3)
- smad3a (SMAD family member 3a)
- sox7 (SRY-box transcription factor 7)
- hbaa1 (hemoglobin, alpha adult 1)
- mmp13a.1 (matrix metallopeptidase 13a, tandem duplicate 1)
- cap1 (cyclase associated actin cytoskeleton regulatory protein 1)
- kdrl (kinase insert domain receptor like)
- rap1b (RAP1B, member of RAS oncogene family)
- cxcl11.1 (C-X-C motif chemokine ligand 11, tandem duplicate 1)
- ldb2a (LIM domain binding 2a)
- abrab (actin binding Rho activating protein b)
- gadd45aa (growth arrest and DNA damage inducible alpha a)
- cebp1 (CCAAT/enhancer binding protein (C/EBP) 1)
- tlr5b (toll-like receptor 5b)
- slc26a3.1 (solute carrier family 26 member 3)
- lmo2 (LIM domain only 2 (rhombotin-like 1))
- tie1 (tyrosine kinase with immunoglobulin-like and EGF-like domains 1)
- flt4 (fms related receptor tyrosine kinase 4)
- rgs2 (regulator of G protein signaling 2)
- mmp9 (matrix metallopeptidase 9)
- tnfrsf1a (tumor necrosis factor receptor superfamily, member 1a)
- fli1 (Fli-1 proto-oncogene, ETS transcription factor)
- gna12a (G protein subunit alpha 12a)
- draxina (dorsal inhibitory axon guidance protein a)
- rab1ab (RAB1A, member RAS oncogene family b)
- sox18 (SRY-box transcription factor 18)
- myog (myogenin)
- il1b (interleukin 1, beta)
- tgfb1a (transforming growth factor, beta 1a)
- igfbp1a (insulin like growth factor binding protein 1a)
- arl6ip1 (ARL6 interacting reticulophagy regulator 1)
- rnf213a (ring finger protein 213a)
- tlr5a (toll-like receptor 5a)
- tnfb (tumor necrosis factor b (TNF superfamily, member 2))
- il6st (interleukin 6 cytokine family signal transduce)

Gene list: regulation of T cell differentiation (GO:0045580)
